Organism: Rattus norvegicus
Source: miEAA, GO Annotations indirect mature

microRNAs (1):
rno-miR-127-3p

microRNA set: negative regulation of leukocyte proliferation (GO:0070664)
